Organism: Bos taurus
Source: Gene Ontology annotations
Aspect: biological process
Evidence codes: IEA electronic annotation

Genes annotated directly (1):
- PCSK6 (proprotein convertase subtilisin/kexin type 6): involved in, IEA

GO term: nerve growth factor production
The appearance of nerve growth factor (NGF) due to biosynthesis or secretion by cells in a neuron's target field, resulting in an increase in its intracellular or extracellular levels.
Identifier: GO:0032902
Synonyms: beta-nerve growth factor production; NGF production
Parent terms: is a neurotrophin production
